Transcription factor: SOX8 (SRY-box transcription factor 8)
Species: Homo sapiens
Database: ChEA3 tissue library, prostate
Content: genes co-expressed with the factor in samples of this tissue

Co-expressed genes (300):
DLL3, PNMA6A, ALOX15, GSC, GRK1, MAGEA3, TLE6, NEIL2, PEX5, MAGEA2, MAGEA6, FRAT2, YIF1B, ABCD1, SLC25A10, RTN4RL2, GAMT, RP5-1028K7.3, MTCH2, PIERCE1, REPIN1, PNPO, CSAG1, ZNF511, ZNF232,
RPL22L1, MPP2, SMIM45, PNMA3, ECHDC3, WNT10B, CSAG4, MAGEA12, PRKACB, POLRMTP1, ZBTB42, ELL3, ACY1, SLC25A11, NDUFB4, SMKR1, TTLL12, STK32C, EPOP, STXBP5L, CSAG3, EID1, EARS2, EEF1A2, ATP4B,
PODXL2, OXLD1, ASPHD1, SEPTIN3, CBX8, USP2, ETV2, CHCHD10, LYSMD2, ODAD3, PRMT6, PCCB, NDUFB10, CCDC106, MLX, PAK4, MLST8, MAGEF1, ALDH18A1, C1QBP, EN2, NUDT19, NETO1, MMP15, F12,
HTR2C, LRFN1, ZNF239, COL26A1, NLRP2, RP11-146E13.5, FECH, AHSA1, MID1IP1, MBLAC2, HPR, ATP6V0E2, TKFC, DDX28, PYCR1, PEX16, FAM174C, AADAT, PIGW, LYPD8, AP1S1, COX5A, AP002414.1, PDXP, FOXRED1,
NALF2, COA4, TUT1, TRUB1, SHMT1, HOXC6, MESP2, PIERCE2, ZNF287, RP11-266L9.4, IL17D, AOC2, LHX2, PDHX, NECAP1, TMX2, NIPSNAP1, NDN, NT5M, PRPS1, ECHS1, NXPH4, NUDT16L2P, UQCRFS1, CMBL,
ASNSP1, TAFA4, MAGEA2B, ALDH1B1, SPTBN5, C16orf96, HNRNPF, AP1M2, PDX1, RSPH14, RGS9BP, CLDND2, RUVBL1, HMBS, AIFM1, MEX3B, ETFA, DDT, YWHAE, CYREN, ISOC2, FANCF, CCDC177, PCYOX1L, ALKBH5,
RTL6, ARHGEF26, PNMA6B, ZP3, PEX12, GATD3, CPT1A, SLC39A3, PRDM12, PIR, CKMT1B, FBXL17, THEM6, FARSA, ADGRL1, MRPL45, NDUFS3, GPAM, TRAP1, CAMKK1, ANTKMT, ACOT2, GTF2H2, RCC1, GAGE2E,
ARPIN-AP3S2, MRPL12, FAM81A, LDHD, SHBG, NLRX1, MRPS27, PFKM, THNSL1, CNDP2, JPT1, ECH1, ATIC, FZD9, ME1, ATPAF2, POLD2, TTYH2, RAB3A, CBX2, IFNL3P1, SYNE4, MCAT, SFXN1, DLAT,
PRDX2, ATP5F1C, EIF4A1, TSSK1A, MCRIP2, MRPL57, LINGO3, CEBPA, RPL23, ST20-MTHFS, MRPL37, MTARC1, GTF2H2B, EXOC3L1, OSBP, SNRPN, RMDN3, YWHAG, TST, NSMCE3, EEF2, EIF4EBP3, C9orf43, MME, BLMH,
LRFN2, FAN1, PTGES3L-AARSD1, COQ8A, ENOPH1, IGHV1OR15-6, JPT2, SPG21, MB, TOMM22, DIRAS1, HNRNPL, RAB26, AIMP2, AIF1L, ABCC6P2, PAM16, TNFSF13, RPL3, RP11-341B24.3, SYCE2, ALKBH2, SLC25A15, CCNG1, DUSP9,
HDDC3, P3H4, FOXRED2, TSFM, TXN2, ELAVL1, SRSF8, NUDT8, PUS3, CYB5A, VPS25, RPL7A, PLEKHB1, MRPL49, ADCK2, YARS2, SEPHS1, IMP3, GTF2E1, CDIP1, KBTBD7, TP53, RNF6, MRM3, CS,
UQCRC2, GPRASP2, TRAF4, GNG5, ZNF32, RASSF3, ABCB6, RAMACL, MYO5BP2, LRRC10B, ISM2, NRL, MORN4, CYB561, GHITM, FBXO28, PARVB, MRPL38, MRPL40, MDH2, GTF3A, TMEM97, TCP1, HBQ1, RP11-697E2.12
